Mpp10 complex
Arabidopsis thaliana, Gene Ontology annotations

A protein complex that forms a subcomplex of the 90S preribosome. In S. cerevisiae, it is composed of Mpp10p, Imp3p and Imp4p.

Identifier: GO:0034457
Parent terms: is a nuclear protein-containing complex; part of nucleolus; part of 90S preribosome
Aspect: cellular component
Evidence codes: IBA biological aspect of ancestor; IEA electronic annotation

Genes annotated directly (2):
- AT5G66540 (U3 small nucleolar ribonucleoprotein): part of, IEA; IBA
- IMP4 (Ribosomal RNA processing Brix domain protein): part of, IBA; IEA
